Organism: Schizosaccharomyces pombe
Source: Gene Ontology annotations
Aspect: biological process
Evidence codes: ISO sequence orthology

Genes annotated directly (1):
- mtm1 (Mn(2+) ion transporter): involved in, ISO

GO term: glutathione import into mitochondrion
The process in which glutathione is transported from the cytosol into the mitochondrial matrix.
Identifier: GO:0160007
Parent terms: is a glutathione transmembrane transport
